Organism: Gallus gallus
Source: Gene Ontology annotations
Aspect: molecular function
Evidence codes: IEA electronic annotation

Genes annotated directly (3):
- PRKCA (protein kinase C alpha): enables, IEA
- PRKCB (protein kinase C beta): enables, IEA
- PRKCE (protein kinase C epsilon): enables, IEA

GO term: calcium,diacylglycerol-dependent serine/threonine kinase activity
Calcium-dependent catalysis of the reaction: ATP + a protein = ADP + a phosphoprotein. This reaction is activated in the presence of diacylglycerol and calcium.
Identifier: GO:0004698
Synonyms: calcium-dependent PKC activity; conventional protein kinase C activity
Parent terms: is a diacylglycerol-dependent serine/threonine kinase activity; is a calcium-dependent protein serine/threonine kinase activity
